Organism: Homo sapiens
Source: Rat Genome Database disease ontology annotations
Evidence codes: IAGP association of genotype and phenotype

Genes annotated directly (1):
- TP63 (tumor protein p63): IAGP from ClinVar; IAGP from OMIM; IAGP from ClinVar PMID:10535733; 6 more

Disease: orofacial cleft 8
An orofacial cleft that has material basis in heterozygous mutation in the TP63 gene on chromosome 3q28.
Identifier: DOID:0080401
Parent terms: is a orofacial cleft
